# hepatocyte growth factor binding

Organism: Mus musculus
Source: Gene Ontology annotations
Aspect: molecular function
Evidence codes: IEA electronic annotation; ISO sequence orthology; ISS sequence or structural similarity

Binding to a hepatocyte growth factor.

Genes annotated directly (1):
- Srpx2 (sushi-repeat-containing protein, X-linked 2): enables, ISS; IEA; ISO

Identifier: GO:0036458
Synonyms: HGF binding
Parent terms: is a growth factor binding
